GO term: telomerase holoenzyme complex
Species: Gallus gallus
Database: Gene Ontology annotations
Description: Telomerase is a ribonucleoprotein enzyme complex, with a minimal catalytic core composed of a catalytic reverse transcriptase subunit and an RNA subunit that provides the template for telomeric DNA addition. In vivo, the holoenzyme complex often contains additional subunits.
Identifier: GO:0005697
Parent terms: is a nuclear protein-containing complex; is a catalytic complex; is a ribonucleoprotein complex
Child terms with annotated genes: telomerase catalytic core complex (1); box H/ACA telomerase RNP complex (1)
Aspect: cellular component
Evidence codes: IBA biological aspect of ancestor; IEA electronic annotation; ISS sequence or structural similarity

Genes annotated directly (5):
- SMG6 (SMG6 nonsense mediated mRNA decay factor): part of, IBA
- DKC1 (dyskerin pseudouridine synthase 1): part of, IEA; ISS
- PTGES3 (prostaglandin E synthase 3): part of, IEA; ISS
- SMG7 (SMG7, nonsense mediated mRNA decay factor): part of, IBA
- SMG5 (SMG5, nonsense mediated mRNA decay factor): part of, IBA

Genes annotated directly: part of, IEA (8):
- ACD (adrenocortical dysplasia homolog)
- GN3L (G protein nucleolar 3 like)
- HNRNPU (heterogeneous nuclear ribonucleoprotein U)
- LSM11 (LSM11, U7 small nuclear RNA associated)
- NAT10 (N-acetyltransferase 10)
- NVL (nuclear VCP-like)
- SNRPN (small nuclear ribonucleoprotein polypeptide N)
- TERT (telomerase reverse transcriptase)
